# regulation of heart growth

Organism: Sus scrofa
Source: Gene Ontology annotations
Aspect: biological process
Evidence codes: IBA biological aspect of ancestor

Any process that modulates the rate or extent of heart growth. Heart growth is the increase in size or mass of the heart.

Genes annotated directly (1):
- DUSP6 (dual specificity phosphatase 6): involved in, IBA

Further genes annotated to more specific terms (16):
ACACB BMP10 EDN1 ERBB4 GSK3A MEF2C NOTCH1 PIM1 PROX1 RBP4 TBX20 TBX5 TGFBR1 WT1 YAP1 ZFPM2

Identifier: GO:0060420
Parent terms: is a regulation of organ growth; is a regulation of multicellular organismal development
Regulates: regulates heart growth
Child terms with annotated genes: regulation of cardiac muscle tissue growth (13); positive regulation of heart growth (12); negative regulation of heart growth (3)
